Organism: Saccharomyces cerevisiae S288C
Source: Saccharomyces Genome Database phenotype annotations

Genes whose perturbation gives this phenotype (1):
- BRE1 (E3 ubiquitin-protein ligase BRE1): null, classical genetics PMID:15632126

Phenotype: cell cycle progression in S phase: increased rate
Progression of cells through S phase, the part of the mitotic cell cycle where DNA synthesis occurs.
